Organism: Mus musculus
Source: PanglaoDB
Organ: Immune system
Germ layer: Mesoderm

Canonical markers (8):
Gata3, Icos, Il1rl1, Il13, Il5, Il7r, Crlf2, Arg1

Other markers (4):
Bcl11b Il17rb Ptgds Rora

Cell type: Nuocytes
